Relations of Homo sapiens CACNA2D1 in curated interaction databases, through Pathway Commons

CACNA2D1 interacts with ABCB6 (BioGRID) [PMID 31536960]; ABCE1 (BioGRID) [PMID 25659154]; ALKAL2 (BioGRID) [PMID 33961781]; APOC3 (BioGRID) [PMID 33961781]; BAGE2 (BioGRID) [PMID 33961781]; BCAR1 (IntAct) [PMID 28007913]; BRICD5 (BioGRID) [PMID 33961781]; BTNL8 (IntAct/BioGRID) [PMID 26186194, 28514442]; CANX (BioGRID) [PMID 35271311]; CCDC8 (BioGRID) [PMID 24711643]; CCL19 (BioGRID) [PMID 33961781]; CD160 (BioGRID) [PMID 33961781]; CEACAM8 (BioGRID) [PMID 33961781]; CERS2 (BioGRID) [PMID 33961781]; CLGN (BioGRID) [PMID 33961781]; CNOT2 (IntAct/BioGRID) [PMID 26496610]; CYP19A1 (IntAct/BioGRID) [PMID 28514442]; DDX39A (BioGRID) [PMID 32393512]; DEFA1 (IntAct/BioGRID) [PMID 28514442, 33961781]; DEFA1B (IntAct/BioGRID) [PMID 28514442, 33961781]; DEFB109B (BioGRID) [PMID 33961781]; DEFB123 (BioGRID) [PMID 33961781]; DEFB135 (BioGRID) [PMID 33961781]; DIPK1A (BioGRID) [PMID 33961781]; DNAAF2 (BioGRID) [PMID 26186194].
CACNA2D1 interacts with EDDM3A (BioGRID) [PMID 33961781]; EDDM3B (BioGRID) [PMID 33961781]; ERLIN2 (IntAct/BioGRID) [PMID 26186194, 28514442]; FBXO2 (BioGRID) [PMID 33961781]; FHIP1B (IntAct) [PMID 34882091]; FUT3 (IntAct/BioGRID) [PMID 28514442]; GLT8D2 (BioGRID) [PMID 26186194]; GPM6A (BioGRID) [PMID 33961781]; GRIN1 (BioGRID) [PMID 29921713]; H2BC9 (IntAct) [PMID 30021884]; H3-3A (IntAct) [PMID 30021884]; H3-3B (IntAct) [PMID 30021884]; HASPIN (IntAct/BioGRID) [PMID 32707033]; HNRNPU (IntAct/BioGRID) [PMID 26496610]; HYOU1 (BioGRID) [PMID 33961781]; IGFL3 (BioGRID) [PMID 33961781]; ISLR (IntAct/BioGRID) [PMID 26186194, 28514442]; ITM2B (BioGRID) [PMID 26186194]; LLCFC1 (BioGRID) [PMID 33961781]; LMAN2 (BioGRID) [PMID 26186194]; LMAN2L (IntAct/BioGRID) [PMID 28514442, 33961781]; LYZL1 (IntAct/BioGRID) [PMID 28514442]; MAPT (IntAct) [PMID 35063084]; MYC (BioGRID) [PMID 35013218]; MYH7B (IntAct/BioGRID) [PMID 26496610].
CACNA2D1 interacts with NDP (BioGRID) [PMID 33961781]; NDUFS4 (BioGRID) [PMID 22939629]; NMS (BioGRID) [PMID 33961781]; PATE1 (BioGRID) [PMID 33961781]; PKD1L1-AS1 (IntAct/BioGRID) [PMID 28514442, 33961781]; PLA2G5 (BioGRID) [PMID 33961781]; PON2 (BioGRID) [PMID 26186194]; PRSS33 (IntAct/BioGRID) [PMID 28514442, 33961781]; PSCA (BioGRID) [PMID 33961781]; PTCH1 (IntAct/BioGRID) [PMID 26186194, 28514442]; PTPRK (IntAct/BioGRID) [PMID 26186194, 28514442, 33961781]; RAB11A (BioGRID) [PMID 22939629]; RLN1 (BioGRID) [PMID 33961781]; RYBP (IntAct) [PMID 34316702]; SCARB2 (IntAct/BioGRID) [PMID 30833792]; SCGB1D1 (IntAct/BioGRID) [PMID 28514442]; SCGB1D4 (IntAct/BioGRID) [PMID 28514442, 33961781]; SLC34A2 (IntAct/BioGRID) [PMID 28514442]; SLURP1 (BioGRID) [PMID 33961781]; STT3B (BioGRID) [PMID 22939629]; SUSD4 (IntAct/BioGRID) [PMID 26186194, 28514442]; TAFAZZIN (IntAct/BioGRID) [PMID 26186194, 28514442, 33961781]; TGOLN2 (BioGRID) [PMID 35696571]; TMEM106B (BioGRID) [PMID 33545068]; TMEM185A (IntAct/BioGRID) [PMID 26186194, 28514442].
CACNA2D1 interacts with TOLLIP (BioGRID) [PMID 33545068]; TRIM25 (BioGRID) [PMID 29117863]; TRIM67 (BioGRID) [PMID 36215168]; USP7 (BioGRID) [PMID 25925205]; VIRMA (BioGRID) [PMID 29507755]; VMP1 (IntAct/BioGRID) [PMID 30833792]; ZDHHC5 (IntAct) [PMID 31402609].
CACNA2D1 is in a complex with CACNB1 (CORUM) [PMID 28603497]; SIGMAR1 (CORUM) [PMID 28603497].